Organism: Mus musculus
Source: miEAA, GO Annotations indirect mature

microRNAs (38):
- mmu-miR-10a-3p
- mmu-miR-1195
- mmu-miR-1199-5p
- mmu-miR-124-3p
- mmu-miR-1264-3p
- mmu-miR-129-1-3p
- mmu-miR-129-2-3p
- mmu-miR-129-5p
- mmu-miR-134-5p
- mmu-miR-17-5p
- mmu-miR-181a-5p
- mmu-miR-185-5p
- mmu-miR-190a-5p
- mmu-miR-190b-5p
- mmu-miR-1943-5p
- mmu-miR-20a-5p
- mmu-miR-26a-5p
- mmu-miR-27a-5p
- mmu-miR-3064-5p
- mmu-miR-3085-3p
- mmu-miR-3087-3p
- mmu-miR-3089-5p
- mmu-miR-30e-5p
- mmu-miR-31-5p
- mmu-miR-340-5p
- mmu-miR-3473a
- mmu-miR-380-3p
- mmu-miR-425-5p
- mmu-miR-448-5p
- mmu-miR-5110
- mmu-miR-5116
- mmu-miR-654-3p
- mmu-miR-692
- mmu-miR-694
- mmu-miR-7a-5p
- mmu-miR-7b-5p
- mmu-miR-882
- mmu-miR-9-5p

microRNA set: lung saccule development (GO:0060430)
